response to food (GO:0032094)
Mus musculus, miEAA, GO Annotations indirect mature

microRNAs (43):
mmu-let-7b-5p mmu-miR-101a-3p mmu-miR-128-3p mmu-miR-130a-3p mmu-miR-130b-3p mmu-miR-146a-5p mmu-miR-148a-3p mmu-miR-148b-3p mmu-miR-149-5p mmu-miR-150-5p mmu-miR-152-3p mmu-miR-155-5p mmu-miR-181a-5p mmu-miR-182-5p mmu-miR-199a-3p mmu-miR-19a-3p mmu-miR-19b-3p mmu-miR-214-3p mmu-miR-24-3p mmu-miR-26a-5p mmu-miR-27a-3p mmu-miR-27b-3p mmu-miR-29b-1-5p mmu-miR-301a-3p mmu-miR-301b-3p
mmu-miR-3073a-3p mmu-miR-30a-5p mmu-miR-30b-5p mmu-miR-30c-5p mmu-miR-30d-5p mmu-miR-30e-5p mmu-miR-324-3p mmu-miR-342-5p mmu-miR-384-5p mmu-miR-425-5p mmu-miR-466f-3p mmu-miR-466q mmu-miR-467f mmu-miR-511-3p mmu-miR-654-3p mmu-miR-669c-3p mmu-miR-672-3p mmu-miR-709
